Organism: Homo sapiens
Source: Harmonizome dataset TISSUES Curated Tissue Protein Expression Evidence Scores
Set type: tissue
Association: protein-tissue associations by integrating evidence from manual literature curation
Measurement: association by literature curation

Genes (27):
- PRRC2B (proline rich coiled-coil 2B)
- GUF1 (GTP binding elongation factor GUF1)
- KIF14 (kinesin family member 14)
- HUNK (hormonally up-regulated Neu-associated kinase)
- RPS27A (ribosomal protein S27a)
- CRMP1 (collapsin response mediator protein 1)
- UBB (ubiquitin B)
- KMT2A (lysine methyltransferase 2A)
- ASH1L (ASH1 like histone lysine methyltransferase)
- TRAF3IP3 (TRAF3 interacting protein 3)
- ATRIP (ATR interacting protein)
- XPA (XPA, DNA damage recognition and repair factor)
- ATP6V1F (ATPase H+ transporting V1 subunit F)
- HOXB7 (homeobox B7)
- FAM76B (family with sequence similarity 76 member B)
- CBFA2T3 (CBFA2/RUNX1 partner transcriptional co-repressor 3)
- UBC (ubiquitin C)
- ATAD3A (ATPase family AAA domain containing 3A)
- ATAD1 (ATPase family AAA domain containing 1)
- HTR1A (5-hydroxytryptamine receptor 1A)
- KIF16B (kinesin family member 16B)
- TARS1 (threonyl-tRNA synthetase 1)
- C14orf93 (chromosome 14 open reading frame 93)
- NUDT6 (nudix hydrolase 6)
- FOS (Fos proto-oncogene, AP-1 transcription factor subunit)
- EPCAM (epithelial cell adhesion molecule)
- UBA52 (ubiquitin A-52 residue ribosomal protein fusion product 1)

Set: lung adenocarcinoma cell
A type of bronchogenic carcinoma made up of cuboidal or columnar cells in a discrete mass, usually at the periphery of the lungs. Most such tumors form glandular structures containing mucin, although a minority are solid and without mucin. Growth is slow, but there may be early invasion of blood and lymph vessels, giving rise to metastases while the primary lesion is still asymptomatic. (BRENDA Tissue and Enzyme Source Ontology, BTO_0002057)
